Gene class: Elevated expression in Colon Adenocarcinoma (TCGA) (cancer)
Species: Homo sapiens
Database: Human Protein Atlas

Genes (189):
- ACE2: (group enriched, 21.2 pTPM)
- ACSL6: (group enriched, 4.6 pTPM)
- AIFM3: (group enriched, 15.5 pTPM)
- ANKRD40CL: (group enriched, 21.4 pTPM)
- ANKS4B: (cancer enhanced, 8.3 pTPM)
- ANO9: (cancer enhanced, 26.2 pTPM)
- APOBEC1: (group enriched, 2.9 pTPM)
- AQP8: (cancer enhanced, 11.6 pTPM)
- ASCL2: (group enriched, 81.2 pTPM)
- ATOH1: (cancer enhanced, 13.3 pTPM)
- ATP10B: (cancer enhanced, 43.5 pTPM)
- ATP2C2: (cancer enhanced, 33.0 pTPM)
- AXIN2: (cancer enhanced, 74.0 pTPM)
- BCL2L14: (group enriched, 10.6 pTPM)
- BCL2L15: (cancer enhanced, 25.1 pTPM)
- BNIP5: (group enriched, 12.7 pTPM)
- BTNL3: (cancer enhanced, 7.6 pTPM)
- BTNL8: (group enriched, 8.6 pTPM)
- C3orf85: (cancer enhanced, 2.6 pTPM)
- C5orf52: (cancer enhanced, 2.4 pTPM)
- CA1: (group enriched, 15.1 pTPM)
- CALCB: (cancer enhanced, 13.3 pTPM)
- CASP5: (group enriched, 7.3 pTPM)
- CCL15: (group enriched, 45.7 pTPM)
- CCL24: (group enriched, 106.4 pTPM)
- CCNI2: (cancer enhanced, 8.5 pTPM)
- CDH17: (group enriched, 241.8 pTPM)
- CDHR1: (cancer enhanced, 20.4 pTPM)
- CDX1: (group enriched, 205.1 pTPM)
- CDX2: (group enriched, 84.0 pTPM)
- CEACAM1: (cancer enhanced, 122.5 pTPM)
- CEACAM5: (cancer enhanced, 1966.2 pTPM)
- CEACAM7: (cancer enhanced, 77.2 pTPM)
- CFTR: (group enriched, 42.5 pTPM)
- CHST5: (group enriched, 14.6 pTPM)
- CIST1: (cancer enhanced, 3.4 pTPM)
- CLCA1: (group enriched, 159.5 pTPM)
- CLRN3 (clarin 3): (cancer enhanced, 68.4 pTPM)
- CRIPTO: (group enriched, 27.8 pTPM)
- CXCL3: (group enriched, 48.2 pTPM)
- CYP2W1: (cancer enhanced, 30.5 pTPM)
- DEFA5: (cancer enhanced, 216.3 pTPM)
- DEFA6: (group enriched, 100.9 pTPM)
- DMBT1: (group enriched, 194.1 pTPM)
- DPEP1: (group enriched, 177.2 pTPM)
- EFNA2: (cancer enhanced, 16.2 pTPM)
- EPHB2: (cancer enhanced, 74.6 pTPM)
- EPS8L3: (group enriched, 100.4 pTPM)
- EREG: (cancer enhanced, 18.3 pTPM)
- ERN2: (cancer enhanced, 28.1 pTPM)
- FABP1: (group enriched, 1875.4 pTPM)
- FABP2: (group enriched, 5.5 pTPM)
- FAM3D: (cancer enhanced, 342.1 pTPM)
- FCGBP: (cancer enhanced, 108.6 pTPM)
- FERMT1: (cancer enhanced, 63.9 pTPM)
- FFAR4: (cancer enhanced, 7.3 pTPM)
- FRMD1: (group enriched, 3.9 pTPM)
- FSIP1: (group enriched, 9.6 pTPM)
- FUT3 (fucosyltransferase 3 (Lewis blood group)): (cancer enhanced, 103.5 pTPM)
- GAL3ST2: (group enriched, 8.8 pTPM)
- GMDS: (cancer enhanced, 175.9 pTPM)
- GPA33: (group enriched, 122.6 pTPM)
- GPR35: (group enriched, 68.6 pTPM)
- GRIN2B: (cancer enhanced, 1.1 pTPM)
- GRM8: (group enriched, 5.8 pTPM)
- GUCA2A: (group enriched, 39.7 pTPM)
- GUCY2C: (group enriched, 34.1 pTPM)
- H1-3: (cancer enhanced, 10.8 pTPM)
- H1-4: (cancer enhanced, 27.6 pTPM)
- H1-5: (group enriched, 22.7 pTPM)
- H2AC12: (cancer enhanced, 14.7 pTPM)
- H2AC14: (cancer enhanced, 11.2 pTPM)
- H2AC16: (cancer enhanced, 5.9 pTPM)
- H2AC21: (cancer enhanced, 4.5 pTPM)
- H2AC4: (cancer enhanced, 4.5 pTPM)
- H2AC7: (cancer enhanced, 12.9 pTPM)
- H2BC10: (cancer enhanced, 8.3 pTPM)
- H2BC13: (cancer enhanced, 7.6 pTPM)
- H2BC14: (cancer enhanced, 3.5 pTPM)
- H2BC17: (cancer enhanced, 10.3 pTPM)
- H2BC3: (cancer enhanced, 4.4 pTPM)
- H3C11: (cancer enhanced, 3.3 pTPM)
- H3C12: (cancer enhanced, 5.9 pTPM)
- H3C2 (H3 clustered histone 2): (cancer enhanced, 20.8 pTPM)
- H3C4: (cancer enhanced, 10.3 pTPM)
- H4C1: (cancer enhanced, 3.1 pTPM)
- H4C13: (cancer enhanced, 3.8 pTPM)
- H4C2: (group enriched, 12.0 pTPM)
- H4C3: (cancer enhanced, 35.6 pTPM)
- H4C4: (cancer enhanced, 26.1 pTPM)
- H4C8 (H4 clustered histone 8): (cancer enhanced, 13.4 pTPM)
- HEPH: (cancer enhanced, 85.8 pTPM)
- HNF4A: (cancer enhanced, 117.4 pTPM)
- HOXB9: (cancer enhanced, 80.5 pTPM)
- IHH: (cancer enhanced, 44.2 pTPM)
- ISX (intestine specific homeobox): (cancer enhanced, 8.5 pTPM)
- ITLN1: (group enriched, 87.3 pTPM)
- KRT20: (group enriched, 112.1 pTPM)
- LCN15: (group enriched, 87.9 pTPM)
- LEFTY1 (left-right determination factor 1): (cancer enhanced, 91.6 pTPM)
- LGALS4: (group enriched, 732.3 pTPM)
- LGR5: (group enriched, 27.1 pTPM)
- LHFPL7: (group enriched, 5.6 pTPM)
- LRRC19: (group enriched, 7.7 pTPM)
- LY6G6D: (group enriched, 16.4 pTPM)
- LYPD8: (group enriched, 43.9 pTPM)
- MAB21L2: (cancer enhanced, 5.7 pTPM)
- MAGEB17: (group enriched, 6.2 pTPM)
- MEP1A: (group enriched, 51.1 pTPM)
- MGAM2: (group enriched, 2.6 pTPM)
- MISP: (cancer enhanced, 185.9 pTPM)
- MOGAT2: (cancer enhanced, 3.2 pTPM)
- MOGAT3: (cancer enhanced, 15.4 pTPM)
- MS4A12: (group enriched, 11.0 pTPM)
- MUC12 (mucin 12, cell surface associated): (group enriched, 31.7 pTPM)
- MUC13: (group enriched, 344.5 pTPM)
- MUC2: (group enriched, 241.4 pTPM)
- MYADML2: (cancer enhanced, 1.6 pTPM)
- MYB: (group enriched, 32.5 pTPM)
- MYO1A: (group enriched, 26.1 pTPM)
- MYO7B: (group enriched, 49.3 pTPM)
- NAT2 (N-acetyltransferase 2): (cancer enhanced, 6.1 pTPM)
- NOS2: (group enriched, 21.5 pTPM)
- NOX1: (group enriched, 106.6 pTPM)
- NOXO1: (cancer enhanced, 28.8 pTPM)
- NPSR1: (group enriched, 5.7 pTPM)
- NR1I2: (group enriched, 17.7 pTPM)
- NRSN1: (cancer enhanced, 23.4 pTPM)
- NXPE1: (group enriched, 11.6 pTPM)
- NXPE2: (group enriched, 3.0 pTPM)
- NXPE4: (group enriched, 18.6 pTPM)
- OLFM4: (group enriched, 1060.5 pTPM)
- PDX1: (group enriched, 11.1 pTPM)
- PF4: (group enriched, 5.0 pTPM)
- PHGR1: (group enriched, 668.2 pTPM)
- PIGR: (cancer enhanced, 838.6 pTPM)
- PLA2G10: (group enriched, 18.7 pTPM)
- PLCB4: (cancer enhanced, 38.5 pTPM)
- POF1B: (cancer enhanced, 65.6 pTPM)
- PPBP (pro-platelet basic protein): (group enriched, 102.9 pTPM)
- PPP1R14D: (cancer enhanced, 84.4 pTPM)
- PPP1R1B: (cancer enhanced, 384.7 pTPM)
- PRSS3: (group enriched, 175.4 pTPM)
- PRSS56: (group enriched, 6.0 pTPM)
- PTGDR: (cancer enhanced, 1.9 pTPM)
- PTPRO: (group enriched, 24.5 pTPM)
- R3HDML: (group enriched, 7.2 pTPM)
- RBP2: (group enriched, 12.6 pTPM)
- REG1A: (group enriched, 1349.6 pTPM)
- REG1B: (group enriched, 322.7 pTPM)
- REG4: (group enriched, 748.7 pTPM)
- RETNLB: (group enriched, 45.8 pTPM)
- RFLNA (refilin A): (group enriched, 19.9 pTPM)
- RIMBP3: (cancer enhanced, 12.9 pTPM)
- RIMBP3B: (cancer enhanced, 11.8 pTPM)
- RNF186: (cancer enhanced, 25.1 pTPM)
- RNF43: (group enriched, 99.8 pTPM)
- RUBCNL: (group enriched, 43.7 pTPM)
- RXFP4: (cancer enhanced, 2.6 pTPM)
- SATB2: (cancer enhanced, 30.7 pTPM)
- SLC12A2: (cancer enhanced, 113.8 pTPM)
- SLC18A1: (cancer enhanced, 1.7 pTPM)
- SLC26A3: (group enriched, 77.5 pTPM)
- SLC35D3 (solute carrier family 35 member D3): (group enriched, 3.9 pTPM)
- SLC6A7 (solute carrier family 6 member 7): (cancer enhanced, 1.2 pTPM)
- SMIM44: (group enriched, 3.4 pTPM)
- SPINK4: (group enriched, 836.1 pTPM)
- STYXL2: (group enriched, 15.6 pTPM)
- SULT1B1: (group enriched, 16.4 pTPM)
- TFF3 (trefoil factor 3): (cancer enhanced, 717.7 pTPM)
- TLDC2: (cancer enhanced, 17.9 pTPM)
- TM4SF20: (group enriched, 7.6 pTPM)
- TMEM150B: (cancer enhanced, 24.7 pTPM)
- TMEM238L: (cancer enhanced, 17.9 pTPM)
- TMIGD1: (group enriched, 2.0 pTPM)
- TNNC2: (group enriched, 37.3 pTPM)
- TPSG1: (cancer enhanced, 7.3 pTPM)
- TRABD2A: (group enriched, 66.4 pTPM)
- TRIM15: (cancer enhanced, 15.3 pTPM)
- TRIM31: (cancer enhanced, 9.7 pTPM)
- TSPAN8 (tetraspanin 8): (group enriched, 984.1 pTPM)
- TUBAL3: (cancer enhanced, 4.7 pTPM)
- UGT2B17: (group enriched, 28.9 pTPM)
- URAD: (group enriched, 7.5 pTPM)
- VIL1: (group enriched, 245.1 pTPM)
- VIP: (group enriched, 5.7 pTPM)
- WNK4: (group enriched, 19.4 pTPM)
- ZG16: (group enriched, 17.4 pTPM)
- ZNF511-PRAP1: (cancer enhanced, 10.2 pTPM)
